Organism: Homo sapiens
Source: DrugCentral

Targets (8):
- KIT (KIT proto-oncogene, receptor tyrosine kinase): inhibitor; mechanism of action; pIC50 7.56; kinase
- NTRK3 (neurotrophic receptor tyrosine kinase 3): inhibitor; pIC50 6.05; kinase
- KDR (kinase insert domain receptor): inhibitor; pIC50 6.36; kinase
- FLT1 (fms related receptor tyrosine kinase 1): inhibitor; pIC50 6.06; kinase
- CSF1R (colony stimulating factor 1 receptor): inhibitor; mechanism of action; pIC50 7.88; kinase
- FLT3 (fms related receptor tyrosine kinase 3): inhibitor; mechanism of action; pIC50 6.79; kinase
- LCK (LCK proto-oncogene, Src family tyrosine kinase): inhibitor; pIC50 6.07; kinase
- CDK19 (cyclin dependent kinase 19): inhibitor; pIC50 6.85; kinase

Compound: pexidartinib
